Organism: Homo sapiens
Source: MSigDB C2, Enrichment Map gene sets

Genes (11):
- HEY2 (hes related family bHLH transcription factor with YRPW motif 2)
- HNF1A (HNF1 homeobox A)
- HES1 (hes family bHLH transcription factor 1)
- DVL1 (dishevelled segment polarity protein 1)
- FZD1 (frizzled class receptor 1)
- RBPJ (recombination signal binding protein for immunoglobulin kappa J region)
- WNT1 (Wnt family member 1)
- NOTCH2 (notch receptor 2)
- GSK3B (glycogen synthase kinase 3 beta)
- NOTCH1 (notch receptor 1)
- HES7 (hes family bHLH transcription factor 7)

Pathway: BIOCARTA_HES_PATHWAY
